iModulon: csrA iModulon
Species: Salmonella enterica Typhimurium LT2
Database: iModulonDB, dataset core
Category: Uncharacterized
Method: independent component analysis of an RNA expression compendium
Expression variance explained: 0.30%

Member genes:
- leuO (STM0115): putative LysR family transcriptional regulator [Transcription]
- sinR (STM0304): transcriptional regulator [Transcription]
- ybbK (STM0501): putative inner membrane protein [Post-translational modification, protein turnover,and chaperones]
- ycaM (STM0969): putative APC family, amino-acid transporter [Amino acid transport and metabolism]
- yeaH (STM1284): putative cytoplasmic protein [Function unknown]
- speG (STM1502): spermidine N1-acetyltransferase [Translation, ribosomal structure and biogenesis]
- ynfB (STM1503): putative periplasmic protein [Function unknown]
- ansP (STM1584): APC family, L-asparagine transport protein [Amino acid transport and metabolism]
- ydaA (STM1661): putative universal stress protein [Signal transduction mechanisms]
- ychM (STM1781): putative SulP family transport protein [Inorganic ion transport and metabolism]
- ftnB (STM1932): ferritin-like protein [Inorganic ion transport and metabolism]
- fliC (STM1959): flagellar biosynthesis; flagellin [Cell motility]
- yfbK (STM2315): putative von Willebrand factor, vWF type A domain protein [Function unknown]
- yfbQ (STM2331): putative aminotransferase (ortho) [Amino acid transport and metabolism]
- vacJ (STM2392): lipoprotein precursor [Cell wall/membrane/envelope biogenesis]
- prgK (STM2871): cell invasion protein [Intracellular trafficking, secretion, and vesicular transport]
- prgJ (STM2872): cytoplasmic cell invasion protein
- prgH (STM2874): cell invasion protein [Function unknown]
- sptP (STM2878): protein tyrosine phosphate [Signal transduction mechanisms]
- sicP (STM2879): chaparone related to virulence [Function unknown]
- iacP (STM2881): putative acyl carrier protein [Lipid transport and metabolism]
- sipA (STM2882): cell invasion protein [Function unknown]
- sipD (STM2883): cell invasion protein [Function unknown]
- sipC (STM2884): cell invasion protein [Function unknown]
- sicA (STM2886): surface presentation of antigens [Transcription]
- spaO (STM2891): surface presentation of antigens [Cell motility]
- invJ (STM2892): surface presentation of antigens [Function unknown]
- invE (STM2897): invasion protein [Function unknown]
- invG (STM2898): outer membrane invasion protein [Cell motility]
- invF (STM2899): invasion protein [Transcription]
- rpoS (STM2924): sigma S (sigma 38) factor of RNA polymerase [Transcription]
- nlpD (STM2925): lipoprotein [Cell wall/membrane/envelope biogenesis]
- STM3130: putative cytoplasmic protein [Function unknown]
- STM3131: putative cytoplasmic protein [Function unknown]
- gsp (STM3139): glutathionylspermidine synthetase [Amino acid transport and metabolism]
- yghA (STM3157): putative oxidoreductase [Lipid transport and metabolism]
- metC (STM3161): cystathionine beta-lyase [Amino acid transport and metabolism]
- mug (STM3212): G/U mismatch specific DNA glycosylase [Replication, recombination and repair]
- folP (STM3295): 7,8-dihydropteroate synthase [Coenzyme transport and metabolism]
- glgC (STM3536): glucose-1-phosphate adenylyltransferase [Nucleotide transport and metabolism]
- glgX (STM3537): glycosyl hydrolase [Carbohydrate transport and metabolism]
- glgB (STM3538): 1,4-alpha-glucan branching enzyme [Carbohydrate transport and metabolism]
- slsA (STM3761): putative inner membrane protein [Secondary metabolites biosynthesis, transport, and catabolism]
- STM4044: putative iron-containing alcohol dehydrogenase [Energy production and conversion]
- gldA (STM4108): glycerol dehydrogenase, NAD [Energy production and conversion]
- yjbJ (STM4240): putative cytoplasmic protein [Function unknown]
- yjcC (STM4264): putative diguanylate cyclase/phosphodiesterase [Signal transduction mechanisms]
- rob (STM4586): transcriptional regulator [Transcription]
